Organism: Homo sapiens
Source: Gene Ontology annotations
Aspect: molecular function
Evidence codes: IBA biological aspect of ancestor; IDA direct assay; IEA electronic annotation; IMP mutant phenotype; NAS non-traceable author statement

Genes annotated directly (1):
- PRDM9 (PR/SET domain 9): enables, IMP PMID:20044539; IDA PMID:26833727; IDA PMID:29072575; IBA; 1 more

Complexes and other annotated entities (2):
- SHOC1-SPO16-TEX11, meiotic recombination facilitating complex: enables, NAS PMID:29440262
- M1AP-SHOC1-SPO16-TEX11, male-linked meiotic recombination facilitating complex: enables, NAS PMID:29440262

GO term: recombination hotspot binding
Binding to a genomic region which promotes recombination.
Identifier: GO:0010844
Synonyms: DNA binding, recombination hotspot
Parent terms: is a DNA binding
